Disease: ovarian dysgenesis 1
Species: Danio rerio
Database: Alliance of Genome Resources disease annotations
Description: A 46 XX gonadal dysgenesis that has material basis in homozygous or compound heterozygous mutation in the gene encoding follicle-stimulating hormone receptor on chromosome 2p16.
Identifier: DOID:0080493
Synonyms: hypergonadotropic ovarian failure; ODG1; ovarian dysgenesis, hypergonadotropic, autosomal recessive; ovarian dysgenesis, hypergonadotropic, with normal karyotype; ovarian dysgenesis I
Parent terms: is a autosomal recessive disease; is a 46 XX gonadal dysgenesis
Evidence codes: IEA electronic annotation

Associated genes (1):
- fshr (follicle stimulating hormone receptor): implicated via orthology, IEA based on FSHR (Hsa)
